PMC7264424 F8
Homo sapiens, Enrichr library PFOCR Pathways 2023

Study: PMC7264424
Set type: genes read from a pathway figure of a published paper
Resource: https://pfocr.wikipathways.org/

Genes (9):
- TRDN (triadin)
- BCR (BCR activator of RhoGEF and GTPase)
- GRIN2C (glutamate ionotropic receptor NMDA type subunit 2C)
- PLN (phospholamban)
- CP (ceruloplasmin)
- ATP2A3 (ATPase sarcoplasmic/endoplasmic reticulum Ca2+ transporting 3)
- STOM (stomatin)
- MCU (mitochondrial calcium uniporter)
- HRC (histidine rich calcium binding protein)
